Set: GOMF_CYCLIN_DEPENDENT_PROTEIN_SERINE_THREONINE_KINASE_ACTIVATOR_ACTIVITY
Species: Mus musculus
Database: MSigDB 2026.2.Mm, GO molecular function
Description: cyclin-dependent protein serine/threonine kinase activator activity
Exact source: GO:0061575

Members (15):
Ccnd1, Ccny, Ccnk, Cks2, Ccnt2, Ccnt1, Cdk5r2, Cks1b, Mnat1, Ccnd2, Tex24, Ccnyl1, Ccnd3, Ccnb1, Cdk5r1
